# PMC6991993-pone.0228565.s001.xlsx-Sheet1-BTK BTK

Organism: Homo sapiens
Source: Enrichr library Rummagene kinases
Set type: gene sets mined from supplementary tables of open-access papers
Resource: https://rummagene.com/

Genes (51):
BUB1B NSD1 CDH1 CDH2 MTRR NBN NFKB1 CDH20 NRAS NPM1 MYCL NKX2-1 CDK8 CDK12 NFE2L2 NOTCH2 NCOA2 CD79A NOTCH4 CCNE1 CBL NF2 CCND1 NOTCH1 CDKN2A
NF1 MUTYH CD79B MYB CDKN2C MYCN MYH9 CDK4 KNL1 NCOA4 MTR CDKN2B CDC73 CDK6 NCOA1 NFKB2 CDH5 CDH11 MUC1 NLRP1 MYCLP1 CARD11 CCND2 MYD88 MYH11
NIN

Study: PMC6991993
